# acetate-CoA ligase activity (GO:0003987)

Organism: Rattus norvegicus
Source: miEAA, GO Annotations indirect mature

microRNAs (1):
rno-miR-34a-5p
